fructose
Homo sapiens, Harmonizome dataset GeneRIF Biological Term Annotations

A ketohexose that is an isomer of glucose. (Chemical Entities of Biological Interest Ontology, CHEBI_28757)

Set type: biological term
Association: gene-biological term associations from literature-supported statements describing functions of genes
Measurement: association by literature curation

Genes (25):
- ALB (albumin)
- ALDOB (aldolase, fructose-bisphosphate B)
- ALDOC (aldolase, fructose-bisphosphate C)
- CXCL8 (C-X-C motif chemokine ligand 8)
- FBP1 (fructose-bisphosphatase 1)
- GCG (glucagon)
- GCK (glucokinase)
- GIP (gastric inhibitory polypeptide)
- ICAM1 (intercellular adhesion molecule 1)
- IL6 (interleukin 6)
- INS (insulin)
- KHK (ketohexokinase)
- PFKFB2 (6-phosphofructo-2-kinase/fructose-2,6-biphosphatase 2)
- PFKFB3 (6-phosphofructo-2-kinase/fructose-2,6-biphosphatase 3)
- PKM (pyruvate kinase M1/2)
- SIRT1 (sirtuin 1)
- SLC17A1 (solute carrier family 17 member 1)
- SLC2A11 (solute carrier family 2 member 11)
- SLC2A2 (solute carrier family 2 member 2)
- SLC2A5 (solute carrier family 2 member 5)
- SLC2A7 (solute carrier family 2 member 7)
- SLC2A8 (solute carrier family 2 member 8)
- SLC2A9 (solute carrier family 2 member 9)
- SORD (sorbitol dehydrogenase)
- TIGAR (TP53 induced glycolysis regulatory phosphatase)
